Organism: Homo sapiens
Source: Harmonizome dataset GO Molecular Function Annotations 2015
Set type: molecular function

Genes (88):
CHRM1, BDKRB2, PDE11A, PDE10A, PLCL1, SMPD4, PLD6, MPPE1, PDE1A, PLD3, PLCH2, ENPP3, HMOX1, ADORA1, EDNRA, PDIA3, PDE7A, PDE4A, PLCG1, CCR1, C3AR1, PLCE1, PLCD3, GDPD5, PDE5A,
PDE7B, SMPDL3A, PDE1C, F2RL2, PDE4C, GPCPD1, PDE6C, PDE2A, PLCD4, SMPD1, PLCG2, GDPD3, ENPP7, TDP1, PDE6D, CCR5, CCL5, PLCD1, PLCXD2, PLD4, PDE6G, PDE3B, PLCXD3, GDPD2, PDE6B,
CHRM5, PLD2, ENPP6, ENPP1, CCKBR, PDE6H, PLD1, TDP2, PDE8B, SMPD3, PDE4B, GDE1, PLCXD1, PDE8A, PLCB1, PLCH1, PLCB2, CNP, PLCL2, PLCB4, CHRM3, PDE9A, NAPEPLD, PLCZ1, PDE6A,
PLCB3, FAN1, PDE3A, SMPD2, PDE4D, PDE1B, ENPP2, GPLD1, GDPD4, APEX1, SMPDL3B, CASR, GDPD1

Gene set: phosphoric diester hydrolase activity
Catalysis of the hydrolysis of a phosphodiester to give a phosphomonoester and a free hydroxyl group. (Gene Ontology, GO_0008081)
Link: http://amigo.geneontology.org/amigo/term/GO:0008081
